Gene list: Tuber
Species: Homo sapiens
Database: Enrichr library Jensen TISSUES
Set type: genes or proteins expressed in a tissue or cell type
Resource: http://tissues.jensenlab.org/

Genes (23):
AKT3, CENPK, CIPC, CPB2, DECR1, HMGA1, KCTD1, LOX, MGAM, MT-TT, MTOR, MVB12A, PPA1, PRKCI, PYDC1, PYGB, PYGM, TCOF1, TSC1, TSC2, UGP2, WDTC1, WFDC1
